Organism: Danio rerio
Source: FishEnrichr library GO Biological Process GeneRIF
Set type: genes linked to the term through PubMed papers that mention both

Genes (15):
vgll4l foxi1 wnt4 nkx2-5 atp2b1a fgfr2 wnt11 vgll4b fgf8a vgll4a tbx1 grhl3 edn1 fgfr1a wnt8a

Gene list: pharynx development (GO:0060465)
